mRNA binding (GO:0003729)
Gallus gallus, miEAA, GO Annotations indirect mature

microRNAs (2):
gga-miR-199-5p, gga-miR-23b-5p
